mir1234
Homo sapiens, Harmonizome dataset GeneRIF Biological Term Annotations

microRNA 1234. microRNAs (miRNAs) are short (20-24 nt) non-coding RNAs that are involved in post-transcriptional regulation of gene expression in multicellular organisms by affecting both the stability and translation of mRNAs. miRNAs are transcribed by RNA polymerase II as part of capped and polyadenylated primary transcripts (pri-miRNAs) that can be either protein-coding or non-coding. The primary transcript is cleaved by the Drosha ribonuclease III enzyme to produce an approximately 70-nt stem-loop precursor miRNA (pre-miRNA), which is further cleaved by the cytoplasmic Dicer ribonuclease to generate the mature miRNA and antisense miRNA star (miRNA*) products. The mature miRNA is incorporated into a RNA-induced silencing complex (RISC), which recognizes target mRNAs through imperfect base pairing with the miRNA and most commonly results in translational inhibition or destabilization of the target mRNA. The RefSeq represents the predicted microRNA stem-loop. [provided by RefSeq, Sep 2009] (NCBI Entrez Gene Database, 100302196)

Set type: biological term
Association: gene-biological term associations from literature-supported statements describing functions of genes
Measurement: association by literature curation

Genes (2):
- MIR1234 (microRNA 1234)
- STAT3 (signal transducer and activator of transcription 3)
